GOBP_WOUND_HEALING
Mus musculus, MSigDB 2026.2.Mm, GO biological process

wound healing

Exact source: GO:0042060

Members (415):
Erbb2, Adam29, Dst, Plau, Slc12a2, Itgb3, F13a1, Plek, Ext1, Myh9, Krt15, Prdx2, Wnt5a, S100a9, Fgl2, Coro1b, Nf1, Rreb1, Fermt2, Lnpk, Prkce, Clasp1, F2, Itgb1, Nrp1,
Gpr4, Myoz1, Celsr1, Hps4, Fn1, Flna, Stxbp3, Itga5, Pdia4, Emilin1, Chmp6, Ptprj, Scrib, Gzmb, Wnt7a, Foxc2, Gata4, F2r, Cnn2, Fga, Hbegf, Slc7a11, Fcer1g, Lrg1, Epb41l4b,
Gzmc, Casp7, Angptl2, Pf4, Npr2, Anxa5, Angptl6, Mfsd2b, Cav1, Thbd, Anxa2, Cdkn1a, Wfdc1, Gp9, Vil1, Prcp, Bloc1s3, Enpp4, Cfhr4, Tincr, Itpr3, Chmp1b, Mmrn1, Abhd17a, Gnas,
Tlr4, Ptk7, Nog, Ptk2, Vps4b, Ajap1, Fzd6, Clec7a, Fgb, Mia3, Plet1, BC004004, Vps4a, Fntb, Ccdc92, Yap1, Grhl3, Pecam1, Adra2b, Ceacam1, Slc11a1, Itgav, Entpd2, Cpb2, Tspan8,
Reg3g, Tmprss6, Vtn, Jak2, Trim72, Chmp1a, Rab27a, Cd83, Duox2, Clasp2, Prkcq, F12, C1qtnf1, Cfhr1, Sh2b3, Phldb2, Tpm1, Slc4a1, Lrrc25, Apoe, Dtnbp1, Hps1, Opn5, Chmp5, Alox12,
Fbln1, Smoc2, Pear1, Plat, Bloc1s6, Dag1, Map3k1, Rasa3, Emilin2, Gp6, Fgf10, Syt11, Mrtfa, Chmp2a, Tnf, Ccr2, Gla, Actg1, Pdgfa, Angptl7, Wnt4, Selp, Adamdec1, F9, Macf1,
Prkca, Lilrb4a, Arhgap35, Drd5, F2rl2, Tafa5, Msx2, Aqp1, P2ry12, Fzd7, P2ry1, Vegfa, Serpine1, Tyro3, Lyn, S100a10, Fignl2, Srf, Hif1a, Tec, Il1a, F11r, Mtor, Proz, Il6ra,
Fkbp10, Chmp4c, Adam17, Gna13, Apoh, Foxa2, Pten, Plec, Plaur, Rab3a, Ins1, Elk3, Chmp7, Cfhr2, Fgl1, Ccm2l, F13b, C1galt1c1, Duox1, Prf1, Baiap2, Hrg, F7, Angptl1, Hmox1,
Cd34, Fgf1, Cxcr4, Proc, F3, Cldn3, Klkb1, Cd44, Cytl1, Ccl2, Nlrp6, Gp1bb, Srsf6, Cd109, Cav3, Tfpi, Ubash3b, Vps33b, Muc16, Notch2, Hmgb1, Insl3, Arfgef1, Mcam, Ano5,
Hgfac, Krt6a, Il6, Vangl2, Hps5, Lyst, Pdgfb, Ndnf, Serpind1, Wnt3a, Tspan32, Odam, Papss2, Evl, Gp1ba, Ahnak, Psg23, Angpt1, Alox5, Anxa1, Scnn1g, Nfe2l2, Tnfrsf12a, Pou2f3, Serpinf2,
Rhoc, Prkg1, Nrg1, Eppk1, Casp1, Pparg, Pik3cb, Ephb2, Ddr2, Fundc2, Rap2b, Pdia2, Adra2a, Hnf4a, Tubb1, Cldn4, Mertk, Filip1l, Pard3, Evpl, Mylk, Hpse, Ppia, Axl, Cd40lg,
Ptpn6, Ccn4, Pdia3, Scnn1b, Ager, Fermt3, Bnc1, Vkorc1, Abcg2, Cldn1, Kdr, Dmtn, F8, Clec10a, Tmx1, Syk, P2rx1, Serpinc1, Gpx1, Gata2, Bloc1s4, Ptger4, Cask, Tmeff2, B4galt1,
Ppara, Arl8b, Cd9, Angpt2, F5, Xbp1, Sytl4, Kng2, Tor1a, Treml1, Dcbld2, Myh10, Ddr1, Cxadr, Adgrg1, F2rl1, Pla2g4a, Igf1, Carmil2, Myof, Hras, Dysf, Arhgef19, Timp1, Cldn13,
Adtrp, Pip5k1c, Stxbp1, Comp, Pak1, Rhoa, Mpig6b, Smpd1, Kank1, Ano6, Crk, Tpsab1, Svep1, Dsc2, Ap3b1, Shh, Cd36, Gata1, Smad3, Sdc4, Syt7, Cx3cl1, Alox15, Reg3a, Eng,
Entpd1, Fgf2, Cadm4, Nfatc1, Snai2, Htr2a, Nbeal2, Ppl, Fgfr1op2, Acvrl1, Angptl4, Pdgfra, Plg, F11, Tbxa2r, Pdcd10, Mmp12, Angpt4, Tsku, Chmp2b, Itgb6, Src, Gnaq, Serpine2, Kng1,
Adipor2, Dsp, Jaml, St3gal4, Ctsg, Col3a1, Slc6a4, Fermt1, Pdia6, Col5a1, Adra2c, F10, Chmp3, Pdpn, Adamts18, Gsdmd, Cd151, Hps6, Prkcd, Tgfb2, Ins2, Gas6, F2rl3, Abi3bp, Ajuba,
Cfh, Vegfb, Tspan9, Serpina10, Fer1l5, Tmem97, Thbs1, Gp5, Ppard, Arhgap24, Fgg, Cela2a, Vwf, Plcg1, Itgb5
